Gene set: Clara Cell Lung CL:0000158
Species: Mus musculus
Database: Enrichr library Tabula Muris
Set type: marker genes of a cell type
Resource: https://tabula-muris.ds.czbiohub.org/

Genes (74):
Acsm1 Slc16a11 Mal2 Ripk4 Lypd2 Cldn10 Scgb3a2 Ehf Lad1 Aqp4 Ppp1r17 Chst9 Ybx2 Pax9 Slc16a12 Sack1b Ly6g6c Lgr6 Gsta2 Lhfpl1 Gdpd2 Cldn8 Fmo3 Gpr87 Gabrp
Reep6 Defb1 S100a14 Gpx2 Rac3 Gsta4 Mgst2 Aldh3a1 Adam28 Aqp5 Foxa1 Bmpr1b Bpifb1 Krt19 Scgb1a1 Cdh3 Catsper4 Rptn Wnt7b Ppp1r14d Dnajc5b Vtcn1 Tmem210 Upk2 Sox21
Lrrc26 Atp6v1b1 Klhdc8a Wfdc2 Cnksr2 Bpifa1 Adig Cckar Plch2 Kcnk1 Sox2 Reg3g Dlk2 Ace2 Fzd10 Dlx4 Slc10a5 Parm1 Six2 Otx1 Dmrt2 Muc20 Slc25a21 Pon1
